Organism: Mus musculus
Source: Mouse Genome Informatics, Mammalian Phenotype annotations of single-gene genotypes

Genes whose perturbation gives this phenotype (24):
- Cldn18 (claudin 18): Cldn18<tm1Lex>/Cldn18<tm1Lex> PMID:23299504
- Cckbr (cholecystokinin B receptor): Cckbr<tm1Kpn>/Cckbr<tm1Kpn> PMID:8978369
- Slc9a2 (solute carrier family 9 (sodium/hydrogen exchanger), member 2): Slc9a2<tm1Ges>/Slc9a2<tm1Ges> PMID:9502765
- Gast (gastrin): Gast<tm1Tcw>/Gast<tm1Tcw> PMID:9287997; Gast<tm1Lcs>/Gast<tm1Lcs> PMID:12388185
- Slc4a2 (solute carrier family 4 (anion exchanger), member 2): Slc4a2<tm1Ges>/Slc4a2<tm1Ges> PMID:15123620
- Slc9a4 (solute carrier family 9 (sodium/hydrogen exchanger), member 4): Slc9a4<tm1Ges>/Slc9a4<tm1Ges> PMID:15684419
- Sst (somatostatin): Sst<tm1Ute>/Sst<tm1Ute> PMID:15735748
- Ca9 (carbonic anhydrase 9): Car9<tm1Spas>/Car9<tm1Spas> PMID:12454846
- Mcoln1 (mucolipin 1): Mcoln1<tm1Asoy>/Mcoln1<tm1Asoy> PMID:21111738
- Smad1 (SMAD family member 1): Smad1<tm2Sor>/Smad1<tm2Sor> PMID:15198985
- Agr2 (anterior gradient 2): Agr2<tm1.1Lex>/Agr2<tm1.1Lex> PMID:23209296
- Trim50 (tripartite motif-containing 50): Trim50<tm1Hta>/Trim50<tm1Hta> PMID:22872646
- Atp4b (ATPase, H+/K+ exchanging, beta polypeptide): Atp4b<tm1Ird>/Atp4b<tm1Ird> PMID:10464136
- Atp4a (ATPase, H+/K+ exchanging, gastric, alpha polypeptide): Atp4a<tm1Ges>/Atp4a<tm1Ges> PMID:10764766; Atp4a<tm1.1Ocalv>/Atp4a<tm1.1Ocalv> PMID:27491072
- Ezr (ezrin): Ezr<tm1Sats>/Ezr<tm1Sats> PMID:15809309
- Snx10 (sorting nexin 10): Snx10<tm1a(EUCOMM)Raba>/Snx10<tm1a(EUCOMM)Raba> PMID:25811986
- Foxl1 (forkhead box L1): Foxl1<tm1Hfk>/Foxl1<tm1Hfk> PMID:11162636
- Hrh2 (histamine receptor H2): Hrh2<tm1Wtn>/Hrh2<tm1Wtn> PMID:10862789; Hrh2<tm1Yfks>/Hrh2<tm1Yfks> PMID:12729842
- Ocln (occludin): Ocln<tm2Sts>/Ocln<tm2Sts> PMID:11102513; Ocln<Gt(ROSA)39Tshi>/Ocln<Gt(ROSA)39Tshi> PMID:16679411; Ocln<tm1Tshi>/Ocln<tm1Tshi> PMID:16679411
- Nkx6-3 (NK6 homeobox 3): Nkx6-3<tm1Shiv>/Nkx6-3<tm1Shiv> PMID:18347062
- Runx3 (runt related transcription factor 3): Runx3<tm1Yg>/Runx3<tm1Yg> PMID:15514019
- Kcnq1 (potassium voltage-gated channel, subfamily Q, member 1): Kcnq1<tm1Apf>/Kcnq1<tm1Apf> PMID:11120752
- Slc26a9 (solute carrier family 26, member 9): Slc26a9<tm1Sole>/Slc26a9<tm1Sole> PMID:19004773
- Kcne2 (potassium voltage-gated channel, Isk-related subfamily, gene 2): Kcne2<tm1Gwab>/Kcne2<tm1Gwab> PMID:16754665; Kcne2<tm1a(EUCOMM)Wtsi>/Kcne2<tm1a(EUCOMM)Wtsi> PMID:25127743

Phenotype: abnormal gastric parietal cell morphology
any structural anomaly of the gastric acid producing epithelial cells that are distributed throughout the length of the gastric gland
Identifier: MP:0004139
Synonyms: abnormal parietal cell morphology
Parent terms: is a abnormal gastric gland morphology
